GO term: MTREC complex
Species: Bos taurus
Database: Gene Ontology annotations
Description: Protein complex formed by an RNA binding protein Red1, an RNA helicase Mtl1, Red5, Rmn1, Iss10/Pir1, and Ars2/Pir2. This complex is required for the recruitment of the nuclear exosome to Mmi1 nuclear focus. It is likely related to the human CBCN complex. This complex is also known as RNA silencing (NURS) complex.
Identifier: GO:1990477
Synonyms: Mtl1-Red1 core complex; NURS complex; PAXT complex
Parent terms: is a nuclear protein-containing complex
Aspect: cellular component
Evidence codes: IEA electronic annotation

Genes annotated directly (1):
- ZFC3H1 (zinc finger C3H1-type containing): part of, IEA
